Organism: Homo sapiens
Source: Harmonizome dataset Rummagene Transcription Factor Associations 2026
Set type: transcription factor
Association: gene-transcription factor associations from automated text-mining of biomedical literature
Measurement: association by text-mining

Genes (33):
- ENTHD1 (ENTH domain containing 1)
- GPLD1 (glycosylphosphatidylinositol specific phospholipase D1)
- GDF15 (growth differentiation factor 15)
- GLRA2 (glycine receptor alpha 2)
- FAIM2 (Fas apoptotic inhibitory molecule 2)
- FAM86B2 (family with sequence similarity 86 member B2)
- FBXO40 (F-box protein 40)
- FAT3 (FAT atypical cadherin 3)
- FYN (FYN proto-oncogene, Src family tyrosine kinase)
- FNDC11 (fibronectin type III domain containing 11)
- GNA15 (G protein subunit alpha 15)
- FAM53A (family with sequence similarity 53 member A)
- GLI1 (GLI family zinc finger 1)
- FILIP1 (filamin A interacting protein 1)
- GNAO1 (G protein subunit alpha o1)
- FOXP3 (forkhead box P3)
- GDNF (glial cell derived neurotrophic factor)
- GNG13 (G protein subunit gamma 13)
- FRMD6 (FERM domain containing 6)
- GDAP1L1 (ganglioside induced differentiation associated protein 1 like 1)
- EVX1 (even-skipped homeobox 1)
- FOSB (FosB proto-oncogene, AP-1 transcription factor subunit)
- GALNT5 (polypeptide N-acetylgalactosaminyltransferase 5)
- FBXO43 (F-box protein 43)
- FOS (Fos proto-oncogene, AP-1 transcription factor subunit)
- GCNT3 (glucosaminyl (N-acetyl) transferase 3, mucin type)
- FOLR3 (folate receptor gamma)
- FAM47E (family with sequence similarity 47 member E)
- GLDC (glycine decarboxylase)
- GABRB3 (gamma-aminobutyric acid type A receptor subunit beta3)
- GNG2 (G protein subunit gamma 2)
- ELF3 (E74 like ETS transcription factor 3)
- EYA1 (EYA transcriptional coactivator and phosphatase 1)

Set: PMC11046693-pnas.2320938121.sapp.pdf-116-EGR1_EGR1
Study: PMC11046693
